Gene list: SAT4
Species: Saccharomyces cerevisiae
Database: YeastEnrichr library PPI Hubs BioGRID 2018
Set type: interaction partners of the named gene

Genes (63):
- HAB1 (Hab1p)
- CBF5 (pseudouridine synthase CBF5)
- PBP4 (Pbp4p)
- RVS167 (amphiphysin)
- MPT5 (Mpt5p)
- CMR3 (Cmr3p)
- CMD1 (calmodulin)
- LHS1 (Hsp70 family chaperone LHS1)
- NAB2 (mRNA-binding protein NAB2)
- RSC30 (Rsc30p)
- HCA4 (RNA-dependent ATPase HCA4)
- SBP1 (Sbp1p)
- SNL1 (Snl1p)
- SSA1 (Hsp70 family ATPase SSA1)
- RVS161 (amphiphysin-like protein RVS161)
- SYS1 (Sys1p)
- RPB8 (DNA-directed RNA polymerase core subunit RPB8)
- CDC40 (Cdc40p)
- DHH1 (DExD/H-box ATP-dependent RNA helicase DHH1)
- IRC8 (Irc8p)
- DYS1 (deoxyhypusine synthase)
- MIS1 (trifunctional formate-tetrahydrofolate ligase/methenyltetrahydrofolate cyclohydrolase/methylenetetrahydrofolate dehydrogenase MIS1)
- CDC15 (serine/threonine protein kinase CDC15)
- PAH1 (phosphatidate phosphatase PAH1)
- PIL1 (lipid-binding protein PIL1)
- TPK1 (cAMP-dependent protein kinase catalytic subunit TPK1)
- PTC1 (type 2C protein phosphatase PTC1)
- YPL257W-A (gag protein)
- PUF3 (mRNA-binding protein PUF3)
- INP52 (phosphatidylinositol-3-/phosphoinositide 5-phosphatase INP52)
- ROD1 (Rod1p)
- NOP56 (snoRNP complex protein NOP56)
- BSP1 (Bsp1p)
- GCD11 (translation initiation factor eIF2 subunit gamma)
- TEX1 (Tex1p)
- CRM1 (exportin CRM1)
- RPF2 (rRNA-binding ribosome biosynthesis protein RPF2)
- MYO2 (myosin 2)
- RPB7 (DNA-directed RNA polymerase II subunit RPB7)
- BUD27 (prefoldin-like protein)
- SAC6 (fimbrin)
- PHO85 (cyclin-dependent serine/threonine-protein kinase PHO85)
- MTW1 (MIND complex subunit MTW1)
- GUP1 (O-acyltransferase)
- LSP1 (lipid-binding protein LSP1)
- CCR4 (CCR4-NOT core exoribonuclease subunit CCR4)
- OSW2 (Osw2p)
- CDC11 (septin CDC11)
- RAD2 (ssDNA endodeoxyribonuclease RAD2)
- STT4 (1-phosphatidylinositol 4-kinase STT4)
- YDL177C (uncharacterized protein)
- SIP5 (Sip5p)
- ISW1 (chromatin-remodeling ATPase ISW1)
- RRP5 (Rrp5p)
- PCL10 (Pcl10p)
- CRN1 (coronin)
- GRX4 (monothiol glutaredoxin GRX4)
- SOF1 (rRNA-processing protein SOF1)
- MLC1 (Mlc1p)
- HEK2 (Hek2p)
- IML3 (Iml3p)
- RPL39 (60S ribosomal protein eL39 RPL39)
- HEM13 (coproporphyrinogen oxidase)
